# MP_LOOSE_SKIN

Organism: Mus musculus
Source: MSigDB 2026.2.Mm, Mammalian Phenotype Ontology

condition in which the skin hangs in folds

Members (16):
- Atox1 (antioxidant 1 copper chaperone)
- Cacna1s (calcium channel, voltage-dependent, L type, alpha 1S subunit)
- Dcn (decorin)
- Dpt (dermatopontin)
- Efemp1 (epidermal growth factor-containing fibulin-like extracellular matrix protein 1)
- Efemp2 (epidermal growth factor-containing fibulin-like extracellular matrix protein 2)
- Fbln5 (fibulin 5)
- Hap1 (huntingtin-associated protein 1)
- Hr (Hr, lysine demethylase and nuclear receptor corepressor)
- Jup (junction plakoglobin)
- Loxl1 (lysyl oxidase-like 1)
- Lum (lumican)
- Mmp14 (matrix metallopeptidase 14 (membrane-inserted))
- Ppib (peptidylprolyl isomerase B)
- Psen1 (presenilin 1)
- Tcf15 (transcription factor 15)

Exact source: MP:0005421
